Organism: Homo sapiens
Source: ChEA3 tissue library, prostate
Content: genes co-expressed with the factor in samples of this tissue

Co-expressed genes (300):
AC008565.1, SRRM4, MC2R, ST8SIA3, AC009299.4, GABRA4, ROCK1P1, KIR3DL1, MAST1, ABCC13, GOLGA6L22, PACRGL, PCSK5, WDR87, RP11-432M8.5, SKINT1L, VN1R7P, PABPC1P9, AL354828.2, FOXD4L5, KCNC1, OR6W1P, IZUMO3, LOXHD1, MAB21L3,
REXO1L1P, OR7E94P, AL691477.1, MTFMT, RP11-361F15.5, SVOP, NPAP1P6, MUCL3, TARS2P1, SPINK9, PGM5P2, SH2D4B, RASL10B, NLRP9P1, RP11-536C10.3, KSR2, AC110926.4, RXFP2, CCDC90B, CALN1, OR5A1, DCC, TRIM51FP, NLRP8, RP11-12A20.6,
CTB-134H23.3, KLF8P1, CNBD2, RP11-483E23.2, FAM149B1P1, KRTAP16-1, MTND4P2, RP11-339B9.1, MTND5P7, SHISA9, RP11-348M3.2, OR7A17, AC105342.1, SRD5A1, C10orf90, NME7, ACBD7, RP11-47I22.4, MYT1L, TMEM182, RP11-500M10.1, DNM1P31, RP11-574M7.1, IGHVII-30-43, RP11-321E2.2,
UNC13C, IL2, GABRA2, OR4F15, RAX, MTCO3P39, SPATA2P1, EFCAB3, TCP10L3, RP11-566K19.12, OTUD7A, KLHL33, RP11-794P6.2, USP17L11, OLAH, RP11-266L9.1, TRIM51, OR4P4, DDX3P3, DNAH2, TNR, SNX19P1, USP17L20, LRRC37A7P, SEC14L3,
MGAT4C, MRGPRX1, AC092646.1, CACNG3, CFAP61, SLC9A4, TMEM52B, OR2T11, LRRC36, OR4G1P, ETFB, SLC43A2, AC010731.4, CCT6B, RP11-626K17.5, ZNF962P, ACCSL, RBPJP7, RBM22P2, ELOCP33, RNASE9, DNAH10, ADAMTSL3, GRM5, PABPC1P12,
PIWIL3, OR2W1, HTN1, AC138645.2, RUNDC3A, SCD5, LRRC55, IL40, TOPAZ1, OR2J2, TBC1D24, FCAR, KCNJ11, SEPHS1P1, MTND4P5, RNFT2, TNP2, OR4A14P, BPIFA3, RP11-107P7.6, CFHR1, MTND2P4, TBC1D8B, RPL3L, CYSLTR1,
SPATA31A7, CHRNA7, RP11-77H9.1, SLC4A1APP2, HRK, CDH8, RP11-313E19.1, SERPINA13P, OR10C1, REDIC1, GOLGA8R, RP11-234B24.5, MCF2L2, LIPC, FRG2LP, VCX, L2HGDH, ISCA1P6, AACS, SPATA31D3, MTND3P22, CTD-2516K3.3, GRIN2B, AC131263.1, RP11-153I24.5,
FAM197Y3, BTBD19, AC008132.13, ZDHHC22, ATP10B, SLC4A8, PRKXP1, POU2AF1, DAND5, RP3-499B10.3, VN1R65P, VN1R66P, EGFEM1P, DNAH9, RP5-1000K24.2, KIR2DL4, RP11-526A4.1, HTN3, SPP2, CHEK2P2, TBC1D28, CYP8B1, ZFR2, RP11-160C18.2, OR11A1,
KCNJ6, ZDHHC24, RP11-296E7.1, RP13-157F18.2, SULT1B1, KIAA2012, USP17L18, TBC1D32, SAG, OR4D10, LRMDA, TRIM22, RP11-178D12.2, OR8U1, NLRP12, CTD-3006G17.2, POU6F2, FFAR4, GNGT1, ZNF556, RBM22P12, C3P1, NUP58P1, KIF6, MYLK3,
RP11-120I21.3, YAP1P1, RPS6KA5, RP11-698E18.1, CTA-369K23.1, MOCS1P1, XKR4, TRAV16, RP11-19H6.1, PIEZO1P2, MYO15A, ABCC8, RP1-76C18.1, CACNA1A, CTD-2501B8.1, AL645728.1, LRRC27, USP17L9P, RP11-986E7.2, ZBTB25, XKR9, XRCC2, AC004824.1, AC004824.2, KCNE4,
ZNF396, SLC24A4, DCDC1, AP002962.1, IFT81, FLJ42102, RP11-1109M24.13, HAP1, NPAP1P3, GOLGA8F, HMGB1P39, RP11-313J2.1, MTND1P2, GOLGA8EP, CASP16P, GLRA3, ARHGEF9, IGHVII-20-3, GOLGA6D, CYP2C9, IGSF1, FAM228B, KCNJ5, TMEM132B, CCDC150,
RP11-244B22.7, ZC3H11D, MBL2, KLF18, TOGARAM2, GOLGA6A, OR11G1P, SPATA33, ARHGAP22, NKAP, HYAL4, RP11-12A20.7, GNRHR2, AC006366.3, AC073065.3, RP11-273P3.1, IL26, FSCB, RDH16, GEMIN6, IYD, ANKRD36BP2, LDHAL6CP, ANKRD30B, KIRREL3

Transcription factor: ONECUT1 (one cut homeobox 1)
